Compound: PD082757
Species: Homo sapiens
Database: Probes & Drugs

Targets (12):
- AURKA (aurora kinase A): biochemical pActivity 4.66
- AXL (AXL receptor tyrosine kinase): biochemical pActivity 6.37
- EPHA2 (EPH receptor A2): biochemical pActivity 5.28
- FGFR2 (fibroblast growth factor receptor 2): biochemical pActivity 4.92
- FLT3 (fms related receptor tyrosine kinase 3): biochemical pActivity 4.82
- FYN (FYN proto-oncogene, Src family tyrosine kinase): biochemical pActivity 4.6
- IGF1R (insulin like growth factor 1 receptor): biochemical pActivity 4.57
- KIT (KIT proto-oncogene, receptor tyrosine kinase): biochemical pActivity 4.39
- LCK (LCK proto-oncogene, Src family tyrosine kinase): biochemical pActivity 4.55
- LTK (leukocyte receptor tyrosine kinase): biochemical pActivity 5.0
- MET (MET proto-oncogene, receptor tyrosine kinase): biochemical pActivity 8.03
- MST1R (macrophage stimulating 1 receptor): biochemical pActivity 6.64
